Organism: Schizosaccharomyces pombe
Source: PomBase single-locus phenotype annotations

Genes whose perturbation gives this phenotype (7):
- cdc15 (F-BAR domain protein Cdc15): cdc15-27A (amino_acid_mutation, Not assayed or wild type, microscopy) PMID:31591131
- cdc42 (Rho family GTPase Cdc42): cdc42-G12V (amino_acid_mutation, Not assayed or wild type, microscopy) PMID:31719163
- cki3 (serine/threonine protein kinase (CK1 family) Cki3): cki3-K44R (amino_acid_mutation, Not assayed or wild type, microscopy) PMID:26525038; cki3delta (deletion, microscopy) PMID:26525038
- ckk2 (calcium/calmodulin-dependent (CaMKK) protein kinase kinase Ckk2/Ppk34): ckk2delta (deletion, microscopy) PMID:20501954
- gad8 (serine/threonine protein kinase (AGC family) Gad8): gad8delta (deletion, microscopy) PMID:20501954
- gef1 (RhoGEF for Cdc42 (Gef1)): gef1-S112A (amino_acid_mutation, Not assayed or wild type, microscopy) PMID:31591131
- srk1 (MAPK-activated protein kinase Srk1): srk1delta (deletion, microscopy) PMID:26575035

Phenotype: increased bipolar index
A cell population phenotype in which the bipolar index is higher than normal. The bipolar index is the proportion of the population undergoing bipolar growth at any given time.
Identifier: FYPO:0003533
Synonyms: increased number of cells undergoing bipolar growth
Parent terms: is a cell population phenotype; is a abnormal phenotype
